Gene set: peritoneal carcinoma
Species: Homo sapiens
Database: Harmonizome dataset DISEASES Text-mining Gene-Disease Association Evidence Scores
Description: A carcinoma that is located_in the inside of the abdomen. (Human Disease Ontology, DOID_1791)
Set type: disease
Association: gene-disease associations from automated text-mining of biomedical literature
Measurement: association by text-mining

Genes (53):
BRCA1, BRCA2, SCARA3, SAR1B, APOL2, PPCS, SPON1, TP53, FOLR1, TSPAN12, PTGER4, CTSA, PDGFRB, KCNJ3, AMER1, CALB2, RERE, PIP, KLK5, KLK10, PAX8, AKT2, NRCAM, WT1, TOB1,
KLF2, FOLR2, EFEMP1, ERCC1, KRT20, ERBB2, CA12, KRT7, VEGFA, FOXA1, SMUG1, PITX1, MFGE8, PDGFRA, TFF1, TFF3, SFTPC, CLDN4, TOP1, NDUFS4, CXCL10, CDAN1, ESR1, HPSE, HLA-G,
SDC1, CHGA, SYP
